# H3K9me3 Penis Foreskin Fibroblast Primary Cells

Organism: Homo sapiens
Source: Enrichr library Epigenomics Roadmap HM ChIP-seq
Set type: genes marked by a histone modification in a cell type, from ChIP-seq
Resource: http://www.roadmapepigenomics.org/

Genes (264):
ADAM18, ANP32D, AOAH, APBB1IP, ARHGEF4, ASB18, ATOH1, BPIFA2, CARD11, CCDC166, CCDC169-SOHLH2, CD209, CD244, CD5L, CDH7, CERS3, CHODL, CLEC5A, CPXCR1, CRNN, CTAGE1, CTAGE15, CTAGE4, CTAGE6, CTAGE8,
CTAGE9, CTSG, CWH43, CYP2C18, CYP2C19, CYP2C9, DCAF12L1, DCAF12L2, DCAF8L1, DCAF8L2, DCC, DEFB110, DSG1, ELFN1, EPHA6, ESRRG, EVX2, FAAH, FAM47A, FAM47B, FAM47C, FAM47DP, FLG2, FSTL5, FTMT,
GABRA6, GABRG3, GALR1, GBP5, GGT1, GGT2P, GGT3P, GGTLC1, GGTLC2, GGTLC3, GHSR, GIMAP5, GLRA3, GP1BB, GPR158, GPR50, GPR6, GSC, GZMB, GZMH, HDGFL1, IKZF1, ITLN1, ITLN2, KCNB2,
KCNC3, KCNV2, KIAA1671, KLHL34, KRABD5, KRT32, KRTAP19-3, KRTAP5-10, KRTAP5-2, KRTAP5-7, LCE3A, LCE3B, LCE3C, LCE3D, LCE3E, LCE6A, LCN9, LEP, LILRA1, LILRA2, LILRA3, LILRA4, LILRA6, LILRB1, LILRB2,
LILRB5, LRFN5, LRIT1, LRRC30, LRRTM4, LUZP2, LY86, MAB21L2, MAGEC2, MC2R, MIA2, MIR10B, MIR124-2, MIR1251, MIR873, MMEL1, MOV10L1, MSC, MTUS2, MYH1, NKAIN3, NKX2-1, NPFFR2, NPSR1, NRXN1,
OR10G4, OR10G8, OR10G9, OR10H1, OR10H2, OR10H3, OR10H4, OR10H5, OR10J1, OR10J5, OR10X1, OR11H4, OR1C1, OR1D2, OR1D4, OR1D5, OR2A5, OR2L2, OR2L3, OR2L5, OR2L8, OR2M2, OR2M3, OR2M5, OR2M7,
OR2T12, OR2T33, OR2T8, OR3A4P, OR4C6, OR4D5, OR4E2, OR4X2, OR51E1, OR52D1, OR52N5, OR56A5, OR6Y1, OR7A10, OR7A17, OR8B4, OR8D2, OR9Q1, OTX2, PAH, PCDH15, PCDH17, PCDHA10, PCDHB10, PCDHB9,
PCDHGA11, PCDHGA5, PCDHGA6, PDHA2, PLCXD3, PLD4, PLG, POU3F3, PRB1, PRB2, PRB3, PRB4, PRH1, PRH2, PRLHR, PROM2, PRR23A, PRR23B, PRR23C, PRRG3, PRSS38, PRSS55, PTCHD3, RANBP2, RBM44,
RDH16, RNF130, RNF17, RYR2, SLC10A2, SLC35G3, SLC35G4, SLC35G5, SLC35G6, SLC5A7, SLC6A5, SLCO4C1, SLCO6A1, SLFN12, SLFN12L, SOHLH2, SOX30, SOX6, SPACA1, SPATA22, SPESP1, SPHKAP, SPRR2A, SPRR2B, SPRR2D,
SPRR2E, SPRR2F, SPRR2G, SSTR4, TARM1, TBX22, TCL1B, TDRD6, TMEM225, TMEM45B, TMPRSS15, TRAT1, TRIM43, TRIM43B, TRIM49, TRIM49B, TRIM49C, TRIM49D1, TRIM49D2, TRIM51, TRIM51G, TRIM64, TRIM64B, TRIM64C, TRIM77,
TSSK6, UGT1A10, UGT1A6, UGT1A7, UGT1A8, UGT1A9, UGT2A3, VAMP7, XIRP2, ZNF471, ZNF566, ZNF831, ZNRF4, ZPBP2
